ATF3 (activating transcription factor 3)
Homo sapiens, ChEA3 tissue library, upper GI

Content: genes co-expressed with the factor in samples of this tissue

Co-expressed genes (300):
NR4A1, BTG2, HERPUD1, DNAJA4, GPR160, AC091492.2, RP11-24H1.1, EGR1, RP11-501M7.1, S100P, SPDEF, SAT1, PPIAL4F, SSR4, SOX5P1, RPS12P23, CYSTM1, RPS26P15, GPBAR1, UCP2, MNDA, DUSP1, FOSB, BFSP1, ZFP36,
VSIG2, STXBP2, CST3, JUN, RP11-170N16.1, C16orf89, ASAH1, CLU, SAMD10, HSPA6, TRPC5, SIK3, TMIGD1, IGFBPL1, RPL21P66, PKD1L2, TTR, EBI3, LGMN, UCN3, AOAH, RP11-603J24.7, SRMS, GDF15, AC019129.1,
IHH, GFRA3, KCNK13, RP11-366M4.15, CD74, HELT, AC009091.1, RP11-147K6.1, ACSL1, SMIM24, RPL23AP89, RP11-365H23.1, TRIM50, MS4A6E, RPL12P31, GHDC, NKX2-2, AF228730.13, MAP3K8, RGS1, DCANP1, RP3-341D10.1, ISG20, TCP1P1, CTD-2396E7.7,
NEUROD1, RPS7P12, MTCO1P28, RPL21P38, RPL21P67, HLA-DPA1, SIGLEC15, BP-2168N6.3, ATP4B, RPL30P7, PRKCG, TSEN15P1, TPT1P10, DEPP1, IER2, HINT1P1, HLA-DRA, CLUHP4, SLC38A8, RPL12P25, TIPE2, RPS20P5, CXCR4, ANXA10, HPCAL1,
ALAS1, ALDH1A1, TIMM8AP1, RGS2, LACC1, CRIP1, JTBP1, CCL19, FOXP4, GCG, DNAJA1, HRH2, RP11-211A18.1, HLA-DRB4, FTL, NINJ2, NUTM1, TTLL13, KLF6, CTA-242H14.1, AC006548.19, FCGRT, C12orf42, CD33, FOXA3,
H2AC19, CTB-60B18.23, SLC35F3, MGST2, FTLP2, CEBPB, RAB11A, ARFIP2, SPRY2, TOB1, TM4SF5, GATM, CARNS1, C3AR1, AIF1, GSTA1, MTCYBP16, CHKA, HNRNPA1P76, PPARG, LGALS2, PIM2, CXCL16, MS4A7, RP4-620F22.3,
C12orf75, HEPACAM2, RFX6, C1QA, IRX5, DNAJC4, PGCKA1, CTD-2182N23.1, RPS15AP40, CCKAR, TAGAP, RUBCNL, NXF1, RP11-43D4.2, GATA5, CYB5R1, SLC40A1, FOXA1, LILRB5, ARHGEF39, KLF4, U47924.6, SPCS2P1, AMHR2, CXCL10,
NFKBIZ, FOS, EPCAM, NR0B2, HLA-DRB1, SUMF1, TEX22, UGT2B15, NR4A2, EGLN3, CSF2RA, AC068657.2, SRGN, CH507-9B2.9, HLA-DRB3, MFSD6L, INSM1, EMC4, CCR2, RNF5P1, SDHAF2, CTD-2267D19.4, MRPS30, SEMA4G, C3orf52,
EGLN1, HNF1A, CYBB, C1orf105, MRPL18, CEBPA, PLD4, PNMT, TMC4, SMC1B, RP11-69M1.4, MUC1, MAP6D1, C1QC, CA8, GIMAP5, RBBP6, LAGE3P1, SIGLEC7, MT1F, GATA6, TYROBP, CD300A, CLK3, TBC1D3E,
NPAS4, WAS, FCER1G, RP11-330L19.1, GPRC5B, FOLR1, AC092570.3, TMEM38A, CHGA, SPINK1, EGF, SAMSN1, CLDN18, CPLX4, TNFRSF4, CTB-47B8.5, C1QB, RPL34P33, LAMTOR1, C19orf33, CCRL2, FBXO2, VAMP8, KLC3, GSTA2,
GATA1, PTPRC, RP11-288G3.3, RELB, CCKBR, TRPT1, AC234582.2, IRX3, CRB3, IL33, NFKB1, STARD10, RP11-14C10.2, GADD45A, ZFPM1, SLC44A4, TSPYL2, LCP2, SLC38A11, CD163L1, C10orf95, CTSE, SERP1, HMGCS2, TCEA3,
CAPZA3, WIPF2, TPCN2, ACOT4, C19orf84, ABCC11, SINHCAFP1, SELL, SESN1, HPN, CRYL1, TMEM53, SIGLEC9, FAM53C, INTS6, IL3RA, ATP4A, ADAP2, GPR183, TICAM1, CD46P1, NR4A3, ARL5B, ABC13-47656900H15.1, CCR1
